# RG-7166

Organism: Homo sapiens
Source: Probes & Drugs

Targets (5):
- CYP2D6 (cytochrome P450 family 2 subfamily D member 6 (gene/pseudogene)): biochemical pActivity 5.47
- KCNH2 (potassium voltage-gated channel subfamily H member 2): cellular pActivity 5.36
- SLC6A2 (solute carrier family 6 member 2): biochemical pActivity 8.05
- SLC6A3 (solute carrier family 6 member 3): biochemical pActivity 7.14
- SLC6A4 (solute carrier family 6 member 4): biochemical pActivity 7.8
